Organism: Homo sapiens
Source: Human Reference Atlas ASCT+B tables
Organ: uterus
References: https://doi.org/10.1101/2021.01.02.425073

Gene markers (6):
- CCL5 (C-C motif chemokine ligand 5)
- CD3G (CD3 gamma subunit of T-cell receptor complex)
- CD69 (CD69 molecule)
- CXCR4 (C-X-C motif chemokine receptor 4)
- HMGB2 (high mobility group box 2)
- IL7R (interleukin 7 receptor)

Cell type: T cell, uterus
Located in: statum functionalis
